Relations of Saccharomyces cerevisiae CCT4 in curated interaction databases, through Pathway Commons

CCT4 interacts with ADA2 (IntAct) [PMID 21734642]; ART5 (IntAct) [PMID 19536198]; CBR1 (IntAct) [PMID 19536198]; CCL1 (IntAct) [PMID 19536198]; CCT2 (IntAct/BioGRID) [PMID 16429126, 16554755, 19536198, 21701561]; CCT3 (IntAct/BioGRID) [PMID 16762366, 18511909, 20600117, 21701561, 27775711]; CCT5 (IntAct) [PMID 16429126, 21701561]; CCT6 (IntAct/BioGRID) [PMID 16429126, 16554755, 18511909, 19536198, 21701561]; CCT7 (IntAct/BioGRID) [PMID 16429126, 21701561]; CCT8 (IntAct) [PMID 16429126, 21701561]; CDC123 (IntAct) [PMID 16429126]; CDC20 (IntAct/BioGRID) [PMID 11805837, 14660704]; CDH1 (IntAct/BioGRID) [PMID 11805837, 22189709]; CPA2 (IntAct) [PMID 16429126]; CTR9 (IntAct) [PMID 19536198]; DEF1 (IntAct/BioGRID) [PMID 16554755, 19536198]; DPH2 (IntAct) [PMID 19536198]; ELA1 (IntAct) [PMID 19536198]; ENO1 (IntAct) [PMID 19536198]; ENO2 (IntAct) [PMID 19536198]; FAS1 (IntAct) [PMID 16429126]; GCN1 (IntAct) [PMID 16429126, 19536198]; GPT2 (IntAct) [PMID 19536198]; GSH1 (IntAct) [PMID 16429126]; HAP2 (IntAct) [PMID 19536198].
CCT4 interacts with HGH1 (IntAct) [PMID 16429126]; IDH2 (IntAct) [PMID 16429126]; LAG2 (IntAct) [PMID 19536198]; LRE1 (IntAct) [PMID 19536198]; LSP1 (IntAct/BioGRID) [PMID 16554755, 19536198]; MDN1 (IntAct) [PMID 16429126]; MRX9 (IntAct) [PMID 19536198]; NAB2 (BioGRID) [PMID 19840948]; OLA1 (IntAct) [PMID 16429126]; PEX7 (IntAct) [PMID 11805837]; PGK1 (IntAct) [PMID 19536198]; PLP2 (IntAct/BioGRID) [PMID 16429126, 21701561]; POP1 (IntAct) [PMID 19536198]; PRO1 (IntAct) [PMID 16429126]; PRP19 (IntAct) [PMID 19536198]; PTK2 (BioGRID) [PMID 16319894]; PWP1 (IntAct) [PMID 11805837]; RAD50 (IntAct) [PMID 19536198]; RNR1 (IntAct) [PMID 16429126]; RPL18A (IntAct) [PMID 16429126]; RPL3 (IntAct) [PMID 16429126]; RPL30 (IntAct) [PMID 16429126]; RPL35A (IntAct) [PMID 16429126]; RPL36A (IntAct) [PMID 16429126]; RPN1 (IntAct) [PMID 16429126, 19536198].
CCT4 interacts with RPN2 (IntAct) [PMID 16429126]; RPS3 (IntAct) [PMID 16429126]; RRP1 (IntAct/BioGRID) [PMID 16554755, 19536198]; SEN1 (IntAct) [PMID 19536198]; SFI1 (IntAct) [PMID 19536198]; SIL1 (IntAct) [PMID 19536198]; SMC2 (IntAct) [PMID 19536198]; SPP1 (IntAct) [PMID 19536198]; SSA1 (IntAct) [PMID 19536198, 23217712]; SSA2 (IntAct) [PMID 19536198]; TAF5 (IntAct/BioGRID) [PMID 11805837, 21734642]; TAF9 (IntAct) [PMID 21734642]; TCP1 (IntAct) [PMID 21701561]; TOM1 (IntAct/BioGRID) [PMID 16429126, 27552055]; TOP2 (IntAct) [PMID 16429126]; USO1 (IntAct) [PMID 19536198].
CCT4 is in a complex with CCT2 (IntAct) [PMID 14681455]; CCT3 (IntAct) [PMID 14681455]; CCT5 (IntAct) [PMID 14681455]; CCT6 (IntAct) [PMID 14681455]; CCT7 (IntAct) [PMID 14681455]; CCT8 (IntAct) [PMID 14681455]; TCP1 (IntAct) [PMID 14681455].